HP_ABNORMALITY_OF_MASTICATORY_MUSCLE
Homo sapiens, MSigDB 2026.2.Hs, Human Phenotype Ontology

Abnormality of masticatory muscle. Any abnormality of the masticatory muscle. [https://orcid.org/0000-0001-5208-3432]

Exact source: HP:0410011

Members (17):
- ABCD3 (ATP binding cassette subfamily D member 3)
- ADGRG1 (adhesion G protein-coupled receptor G1)
- ATXN1 (ataxin 1)
- CACNA1S (calcium voltage-gated channel subunit alpha1 S)
- FLNC (filamin C)
- GIPC1 (GIPC PDZ domain containing family member 1)
- IRF6 (interferon regulatory factor 6)
- LRP12 (LDL receptor related protein 12)
- MSX1 (msh homeobox 1)
- NECTIN1 (nectin cell adhesion molecule 1)
- NOTCH2NLC (notch 2 N-terminal like C)
- NUTM2B-AS1 (NUTM2B antisense RNA 1)
- PI4KA (phosphatidylinositol 4-kinase alpha)
- RILPL1 (Rab interacting lysosomal protein like 1)
- RYR1 (ryanodine receptor 1)
- SRPX2 (sushi repeat containing protein X-linked 2)
- TP63 (tumor protein p63)
